Organism: Homo sapiens
Source: Harmonizome dataset PFOCR Pathway Figure Associations 2024
Set type: pathway
Association: protein-pathway associations extracted from figures in published literature
Measurement: association by literature curation

Genes (41):
ARF1, ARRB1, ARRB2, AURKA, AURKB, BACH2, BUB1, BUB1B, CCT3, CDC7, CHEK1, EIF4G1, GAPDH, GLO1, GOSR2, HNRNPR, HSPA9, IPO7, LRRC59, MYC, NEK2, PBK, PPIA, PROX1, PSMA3,
PSMA7, PSMB7, PSMD11, PSMD2, RAC1, RACGAP1, RPL7, SOD1, STIP1, TP53, TTK, TUBA1C, TUBG1, UBE2S, VDAC1, YWHAZ

Gene set: PMC2861325__F9
An Ingenuity pathway analysis containing about half of the genes in subfactor 8 of Myc factor 6 (Pathway Figure Optical Character Recognition, )
Study: PMC2861325
Link: https://pfocr.wikipathways.org/figures/PMC2861325__F9.html
